oculopharyngeal muscular dystrophy
Homo sapiens, Harmonizome dataset DISEASES Text-mining Gene-Disease Association Evidence Scores

OMIM mapping confirmed by DO. [SN]. (Human Disease Ontology, DOID_11719)

Set type: disease
Association: gene-disease associations from automated text-mining of biomedical literature
Measurement: association by text-mining

Genes (56):
PABPN1, EIF6, APPL1, PRMT3, DNAJB1, MYH7, OR5AC2, ARIH2, MYH6, PCOLCE, FKBP1C, RNF135, HNRNPC, PRMT1, HSPA4, SNW1, SYNM, HNRNPA1, HSPH1, HNRNPDL, MLF1, SRSF3, MYH2, SLC12A6, PCP2,
PABPC1, PRC1, DNAJA1, HMGB2, PDIA3, SIRT1, AMPD1, BCO1, CELF1, MYOG, BBC3, HNRNPK, MYF5, SACS, CDC42, MYOD1, FUS, NHLRC1, SRSF2, FKBP1A, AFF2, S100P, HTT, GNE, PAX7,
FLNA, PIK3C2A, ATXN3, HSPA8, OPTN, CYP27B1
